Organism: Mus musculus
Source: UniBind robust binding sites
Method: ChIP-seq peaks with a well-placed motif match, within 1000 bases of a transcription start site; from most of the collection's experiments

Genes with a site, most supported first (2340):
Mcmdc2, Efhc1, Gm5696, Lmbrd1, Dnaaf6rt, ENSMUSG00000086727, Lman2l, ENSMUSG00000101702, Tmem237, ENSMUSG00000097573, Fastkd2, Mdh1b, ENSMUSG00000081623, Gm15659, Spag16, Catip, Dnajb2, ENSMUSG00000065055, Daw1, Trip12, Fbxo36, ENSMUSG00000085420, Drc11, 4930434B07Rik, Ankmy1,
Capn10, Cfap221, Dyrk3, Atp2b4, Prelp, Tmem9, Aspm, Apobec4, Smg7, Gm25588, C230024C17Rik, Axdnd1, Ankrd45, Ccdc181, 4930568G15Rik, Mpc2, Dcaf6, Klhdc9, Kcnj9, ENSMUSG00000104351, Cfap45, Gm38152, Taf1a, Spata17, Gpatch2,
Rps6kc1, Utrn, Gm30228, Rsph4a, Tspyl4, Tube1, Fam229b, Slc60a2b, ENSMUSG00000097890, Slc60a2a, Fig4, Ak9, Smpd2, Ppil6, Cep57l1, BC048559, Gm29245, Gm34481, Gm35430, Hsf2, ENSMUSG00000093573, Supv3l1, 4930507D05Rik, Kifbp, ENSMUSG00000105203,
Stox1, Cabcoco1, ENSMUSG00000112108, Gnaz, Rab36, Cabin1, Gstt2, Spmap2, Gm15124, Gm15123, Csnk1g2, Ap3d1, Sgta, Thop1, Dohh, Mir6913, Celf5, BC025920, Gm47253, 1700113H08Rik, 4930555G07Rik, Actr6, Slc25a3, Dusp6, Lrriq1,
Gm47226, Glipr1l1, Glipr1l3, ENSMUSG00000111883, Gm35865, Cdk4, Coxfa4l2, Zc3h10, 4921536K21Rik, Dusp18, Pes1, Sf3a1, Ccdc157, Gck, Nacad, Gm11992, Sun3, 1700042O10Rik, 4930554G24Rik, Peli1, Tmem17, Ppp4r3b, ENSMUSG00000086725, Cfap36, C1qtnf2,
Sox30, Cdkl3, Mrpl22, Cops3, B9d1, ENSMUSG00000060808, Zfp287, Stx8, Cfap52, Tmem107, Per1, Kdm6b, Dlg4, Mink1, Txndc17, 4933427D14Rik, Gm57849, Med31, 4930563E22Rik, Tekt1, Ankfy1, Mir132, Mir212, Liat1, ENSMUSG00000086474,
Ap2b1, Dhx40, Ppm1e, Mks1, Gm15893, Ankfn1, Nfe2l1, Cwc25, Wipf2, Krt39, Dnajc7, Nkiras2, Rundc1, Gm27029, Ptges3l, Nbr1, Brca1, 4930417O22Rik, Dusp3, Cfap97d1, Map3k14, ENSMUSG00000078635, Marchf10, Cep112, Prkar1a,
ENSMUSG00000087259, Btbd17, Foxj1, Cep295nl, Ccdc40, Tbc1d16, Eif4a3, Rptoros, Ccdc57, Smc6, Gen1, 4930448C13Rik, Ywhaq, Gm4419, 4930480M12Rik, Gm29687, Gm32443, Etv1, Ralgapa1, ENSMUSG00000046747, ENSMUSG00000092949, Dnaaf2, Gm49384, Gm46355, ENSMUSG00000113707,
4930404H11Rik, Gpr135, Ccdc175, Rtn1, Lrrc9, Pcnx4, Tex21, Sipa1l1, Gm48242, Dpf3, Pnma1, Gm5436, Fam161b, Coq6, Eif2b2, Tmed10, Gm47819, Angel1, Gstz1, Pomt2, 4930473H19Rik, Gm47566, 1700064M15Rik, Gm48296, Lyset,
Moap1, ENSMUSG00000021101, Cyp46a1, 1700001K19Rik, Mok, 4921507G05Rik, Tecpr2, Cinp, Crip2, Crip1, Zfp386, Dnah11, Gm30239, ENSMUSG00000113313, Zfp184, Gm11280, D130043K22Rik, Dcdc2a, 4930519D14Rik, Ripk1, Serpinb6a, Gm46392, Rnf182, Fgd3, Gm32834,
Prr7, ENSMUSG00000110477, 1700066J03Rik, Gm47918, Arrdc3, ENSMUSG00000089827, Ccnh, Ssbp2, Fam151b, Hmgcr, 5330416C01Rik, Tnpo1, Bdp1, Cenph, ENSMUSG00000091906, Srek1, Lrrc70, Parp8, Cfap20dc, 4930455B14Rik, Gm48595, Nek10, Cfap70, Usp54, ENSMUSG00000099966,
Gm47906, Il17rd, Glt8d1, Spcs1, Dph3, Oxnad1, 4933425B07Rik, Gm49319, Fbxo34, Gm35166, 4933429O19Rik, Gm49342, Pnp, Dad1, Abhd4, Prmt5, Tm9sf1, Gm49747, Pspc1, ENSMUSG00000089840, ENSMUSG00000101797, 4930556J02Rik, Ccar2, Erich6b, Cog3,
Enox1, Akap11, ENSMUSG00000115422, Diaph3, Gm48930, Pibf1, Dis3, ENSMUSG00000115821, 1700044C05Rik, Dzip1, Prkaa1, Ttc23l, ENSMUSG00000115594, Myo10, Gm41279, Tspyl5, Rpl30, ENSMUSG00000115685, Gm34529, 9330182O14Rik, ENSMUSG00000115062, Dnaaf11, ENSMUSG00000093387, Mafa, Zc3h3,
Ccdc166, Ppp1r16a, 1700025B11Rik, Cimip4, Gm49481, ENSMUSG00000116260, Ankrd54, Polr2f, 1700088E04Rik, Pick1, Gm49486, Cby1, Fam227a, Adsl, Smim45, Efcab6, Rtl6, Gm49470, Senp1, ENSMUSG00000097150, Ccdc184, Slc4a8, Gm49499, Krt77, Myg1,
Cbx5, ENSMUSG00000005983, Ift38, ENSMUSG00000103481, Hmox2, Anks3, Dnaaf8, A930007A09Rik, Clxn, Spag6l, 4933432I09Rik, ENSMUSG00000116772, Yeats2, Pigx, Cep19, Dynlt2b, Iqcg, Rpl35a, Eaf2, Golgb1, Gm49599, Cfap91, Igsf11, Ccdc191, Qtrt2,
Zdhhc23, Gramd1c, Spice1, Cfap44, Ift57, Arl6, 4930547E14Rik, 4930453N24Rik, 4930553E22Rik, Urb1, Cfap298, ENSMUSG00000116607, Gm29805, 1700029J03Rik, Setd4, Dyrk1a, Lca5l, 1700010I14Rik, Wdr27, 1600012H06Rik, Prss30, E4f1, Noxo1, Gfer, Ift140,
Jmjd8, ENSMUSG00000118107, Syngap1, Tcp11, Gm50238, Zfp523, ENSMUSG00000117171, 1700030A11Rik, Rsph1, Sik1, Wiz, ENSMUSG00000084600, Tapbp, Gm19412, Rnf5, Fkbpl, Gm20461, Hspa1l, Hspa1a, Ly6g5c, Dhx16, Gnl1, Prr3, Spats1, Lrrc73,
Mir6976, Cnpy3, Gm45330, Kif6, Efhb, Gm32055, Ubxn6, Uhrf1, Safb2, Safb, Micos13, Gtf2f1, ENSMUSG00000109739, Lpin2, Gm31818, Cebpz, Ndufaf7, Gm26957, Srsf7, Ttc39d, Dhx57, Morn2, Cdkl4, 4930500A05Rik, Dync2li1,
Gm49969, Prepl, Camkmt, 1700116H05Rik, Ppp1r21, Odad2, Ankrd29, Mapre2, Zfp24, ENSMUSG00000117604, Slc25a46, ENSMUSG00000092124, ENSMUSG00000109232, Tex51, ENSMUSG00000118380, Cystm1, ENSMUSG00000084959, Eno1b, Srfbp1, Camk2a, Txnl1, Wdr7, Gm50368, ENSMUSG00000110211, Katnal2,
Atp5f1a, Haus1, Slc14a2, 2210420H20Rik, Gm50356, Cdk2ap2, Pitpnm1, ENSMUSG00000117718, Ankrd13d, Sptbn2, Bbs1, Brms1, ENSMUSG00000118263, Tsga10ip, Ehd1, Gm14963, Naa40, Snora57, 1810009A15Rik, Mir5136, Gm49416, Gm50345, Rab3il1, Best1, Dagla,
Lrrc10b, Tmem216, Tmem138, Cyb561a3, Tmem109, Gm32750, Cfap95, 4931403E22Rik, Spata6l, Rrp12, Morn4, Poll, Dpcd, Kcnip2, ENSMUSG00000118040, Neurl1a, Gm50271, ENSMUSG00000118178, Rab11fip2, ENSMUSG00000091378, ENSMUSG00000117790, Gm13189, Sec61a2, ENSMUSG00000085818, Trdmt1,
4921504E06Rik, Enkur, Thnsl1, Tmem250, Brd3os, Gtf3c5, Ttf1, Coq4, Trub2, Dync2i2, Spout1, 9330198N18Rik, Gpr107, D330023K18Rik, Ak1, Cdk9, Mir2861, Mir3960, Tor2a, ENSMUSG00000085599, Morn5, Ndufa8, Stam2, Pkp4, Ccdc148,
Bbs5, Erich2, Erich2os, ENSMUSG00000084794, Chn1, Ift70b, Ift70a2, Ift70a1, Dnajc10, Gm13686, Zswim2, Cstpp1, Arhgap1, Mir1955, Arl14ep, Kif18a, Lin7c, Ccdc34, Ano3, Fam98b, Gm25308, Fsip1, Mapkbp1, Trp53bp1, Map1a,
Ctxn2, Dtwd1, Fam227b, Kcnip3, Spdye4c, Adissp, ENSMUSG00000087405, Pank2, Tmx4, Ankef1, Crnkl1, Cfap61, Nrsn2, 1700030C14Rik, Ttll9, Tm9sf4, Ift52, Pigt, Dnttip1, Wfdc3, Zswim1, Gm14437, Trp53rka, ENSMUSG00000093063, Trp53rkb,
Rnf114, Spata2, Gm26489, Gnas, Fndc11, ENSMUSG00000109716, Eif5a2, 1700112D23Rik, Lrrc34, Lrriq4, 4930419G24Rik, ENSMUSG00000106584, Gm34599, Bbs7, Cetn4, Bbs12, Gm43439, Intu, Gm38132, Pfn2, Plch1, Mlf1, Map9, Trim2, ENSMUSG00000074513,
Thbs3, Mtx1, Pbxip1, Syt6, 4930564D02Rik, Cimap3, ENSMUSG00000106093, Lrif1, Cfap276, Elapor1, Tmem167b, Rtca, Gm43410, Ank2, Casp6, ENSMUSG00000106540, Sdcbp, ENSMUSG00000085522, Dnaja1, Mir207, Kif24, Nudt2, Stoml2, Spag8, Fam221b,
Tmem8b, Ccdc180, Gm568, ENSMUSG00000082613, Actl7b, Rgs3, Izumo3, Jun, Gm12681, Itgb3bp, ENSMUSG00000028612, Agbl4, Spata6, Eri3, Ebna1bp2, Cfap57, Ccdc30, Trit1, Hpcal4, Mycbp, ENSMUSG00000084757, Mtf1, Meaf6, Gm12932, Oscp1,
Lsm10, Phc2, Azin2, Pef1, Nudc, 1700021N21Rik, Stpg1, Zbtb40, Ldlrad2, Pla2g2c, Ubxn10, Tmco4, Cplane2, Dnajc16, Efhd2, Gm29367, Fhad1, Mthfr, Clcn6, Dffb, Cep104, Rer1, Morn1, Cfap74, Mib2,
ENSMUSG00000086769, Rnf32, Drc1, Mapre3, Zfp512, ENSMUSG00000106950, Gm42851, Acox3, Ablim2, Stx18, Rab28, Gm7882, Lcorl, ENSMUSG00000105459, ENSMUSG00000092309, Gm20475, Kcnip4, Nsun7, Cracd, Spmap2l, Gm34648, Gm7337, Gm43363, Mthfd2l, Cdkl2,
Ccdc158, Naa11, ENSMUSG00000097516, Mapk10, Ptpn13, ENSMUSG00000105826, Gm43676, C130026L21Rik, Gm26953, ENSMUSG00000098395, Miat, ENSMUSG00000099010, Gm43758, Gm42161, Gm57857, Mlec, ENSMUSG00000107353, Tctn1, Cfap251, Kntc1, Rsrc2, Rilpl2, Tctn2, 4933438B17Rik, 4930572K03Rik,
Gm42884, Wbscr25, Styxl1, Mdh2, Ap1s1, Gnb2, ENSMUSG00000090873, Ap4m1, Mcm7, Chlsn, Mafk, Iqce, Kpna7, Gm43563, Usp12, ENSMUSG00000104845, Katnal1, Tex26, Hsph1, ENSMUSG00000106764, ENSMUSG00000097321, Gm4876, Smkr-ps, 1700012C14Rik, Tmem209,
Ssmem1, Chchd3, Lrguk, Agbl3, Ift56, Ubn2, Dennd2a, Trbj2-7, 1700094M24Rik, Mindy4, Smarcad1, Sh2d6, ENSMUSG00000106544, Ctnna2, Ino80b, 1700003E16Rik, Wdr54, Gm5577, Rpn1, ENSMUSG00000108010, Iqsec1, ENSMUSG00000087317, ENSMUSG00000107514, ENSMUSG00000100219, Sec13,
Mbd4, Ift122, Marchf8, Gm44957, Dcp1b, Lrrc23, Chd4, ENSMUSG00000107734, Igbp1b, ENSMUSG00000088239, Etfrf1, Dnai7, 1700034J05Rik, Etfbkmt, ENSMUSG00000107526, Cacng8, Gm9567, Dnaaf3, Syt5, Hspbp1, Kmt5c, Gm24537, Shisa7, U2af2, Gm45133,
Zfp444, Zfp667, Peg3, Usp29, ENSMUSG00000098657, Mzf1, Ap2s1, Strn4, Gm25815, Pnma8a, Pnma8c, Ccdc8, Ppp5c, Mypop, Qpctl, Snrpd2, Eml2, Pinlyp, Xrcc1, B9d2, Samd4b, Pak4, Catsperg1, Catsperg2, Fxyd7,
ENSMUSG00000104113, Gm45096, Zfp715, Zfp719, 1700008O03Rik, ENSMUSG00000003271, Lmtk3, Grwd1, ENSMUSG00000110020, Gm45674, E2f8, Gm2788, ENSMUSG00000109039, ENSMUSG00000109342, Arrdc4, 4930441H08Rik, ENSMUSG00000082400, Pex11a, Wdr93, Sema4b, Gm44931, Cfap161, Folh1, E230029C05Rik, Ankrd42,
Gm37008, Uvrag, Gm45185, Map6, Stk33, 1700095J03Rik, 4930543E12Rik, Gm45355, Nucb2, Gde1, Cog7, Gm44987, Nsmce1, Cln3, Gm57854, Doc2a, Taok2, AI467606, Zfp768, Orai3, Itgad, Btbd16, Gm15718, Dhx32, Fank1,
D7Ertd443e, Lrrc27, Stk32c, Gm45328, Sirt3, Psmd13, Lrrc56, Gm44930, Ctxn1, ENSMUSG00000109489, Ing1, Cfap97d2, Tdrp, ENSMUSG00000110056, Nek5, Ap3m2, ENSMUSG00000054822, Ido2, Adam5, ENSMUSG00000105292, Got1l1, Gtf2e2, ENSMUSG00000049476, AI429214, Gm8423,
Sorbs2, Ufsp2, Cfap96, Spata4, ENSMUSG00000089708, ENSMUSG00000110000, Msmo1, Psd3, Pbx4, Gm45546, Abhd8, Slc27a1, Fam32a, Nwd1, Ttc29, Elmod2, Prkaca, Dcaf15, Gm26887, Gm45641, Rpgrip1l, Fto, Drc7, Kifc3, Cfap263,
Zdhhc1, Tsnaxip1, Ranbp10, Smpd3, Nqo1, Cmtr2, Hydin, ENSMUSG00000097409, ENSMUSG00000090039, Tmem231, Dnaaf1, Hsdl1, Meak7, Crispld2, ENSMUSG00000097637, Cwf19l2, Dync2h1, Cfap300, Gm19324, 1700012B09Rik, Deup1, Pin1, Qtrt1, Gm16853, Spc24,
Prkcsh, Odad3, Dpy19l2, Glb1l2, Jam3, Gm48801, Tmem225, Tbcel, Cxcr5, Sik3, Pih1d2, Nkapd1, Dixdc1, Hoatz, 4930550C14Rik, Elmod1, Lingo1, ENSMUSG00000111629, Celf6, Lrrc49, Kif23, Aagab, Iqch, Dis3l, Spg21,
Fam81a, Ccnb2, Tex9, Gm44503, Dnaaf4, Ccpg1, Pierce2, Atosa, Gm47430, Irak1bp1, Cep162, 1700034K08Rik, ENSMUSG00000086585, 1600029I14Rik, Gm29208, Zmynd10, Qars1, Dalrd3, Ip6k2, Tmem89, Plxnb1, Kif9, Klhl18, Prss44, Osbpl10,
Dlec1, Ccdc13, Ppp2r3d, Otud5, Pcsk1n, Wdr13, Mpc1l, Gm14648, Slc25a14, Pabir3, Cetn2, Nsdhl, ENSMUSG00000109025, Bcap31, Abcd1, Taf1, 4930555B12Rik, Gm14999, Vcf2, Siah1b, Gemin8, St18, Ppp1r42, ENSMUSG00000095780, Gm29283,
Ncoa2, ENSMUSG00000102093, Actr1b, Gm33533, Vwa3b, Tsga10, Gm26805, Mrps9, Dnah7c, Dnah7a, Ccdc150, Flacc1, ENSMUSG00000086009, 1700039I01Rik, Ccnyl1, 2810408I11Rik, ENSMUSG00000094655, Pnkd, Gm15841, Cfap65, Glb1l, Stk16, Stk11ip, Gm15180, Gm29187,
Wdfy1, ENSMUSG00000104497, Gm6244, 4933407L21Rik, Armc9, Mroh2a, Glrp1, ENSMUSG00000088775, ENSMUSG00000102009, Cops8, Ift54, Ptpn4, Arpc5, Rgl1, 1700040K01Rik, ENSMUSG00000079138, Gm46246, Xpr1, ENSMUSG00000102817, Mroh9, Nme7, Blzf1, Fmo9, Gm15852, Spata46,
Atf6, ENSMUSG00000053925, Usp21, Igsf9, Sdccag8, Cep170, Desi2, Drc8, Sde2, Dnah14, Spata45, Nek2, Gm38037, Rd3, ENSMUSG00000102915, 4930503O07Rik, Gm37887, Gm48121, Gm48757, Adgb, Gm48722, Gm48845, ENSMUSG00000110737, ENSMUSG00000110770, Gm48545,
ENSMUSG00000111351, Ahi1, ENSMUSG00000090535, Gm36908, ENSMUSG00000111778, ENSMUSG00000111550, Rpf2, Scml4, Gm47568, Tbc1d32, Pkib, Gcc2, Ccdc138, P4ha1, Aifm2, Gm18777, ENSMUSG00000052426, ENSMUSG00000037747, Gm48025, ENSMUSG00000112126, 1700049L16Rik, Rsph14, Pcnt, Pofut2, Gm10941,
Adarb1, Tektl1, Tpgs1, Rnf126, Gm26602, Apc2, Timm13, Pias4, Matk, Fzr1, AU041133, Gm4924, 1500009L16Rik, Rfx4, Prdm4, Hsp90b1, Ttc41, ENSMUSG00000092686, Gm48108, Rmst, Cfap54, Snrpf, 4933408J17Rik, 4930525C09Rik, Ccdc59,
Mettl25, Nap1l1, Caps2, Kcnmb4os1, ENSMUSG00000112711, Grip1os2, 4930484H19Rik, Gli1, ENSMUSG00000040195, ENSMUSG00000087163, Coq10a, Or6c69b, Limk2, Znrf3, Ankrd48, Pold2, Gm11976, Gm11981, Wdpcp, Mdh1, Fam161a, 4930538E20Rik, Gm12088, Cimip6, Thg1l,
Gm12173, Trim41, Mgat1, Gfpt2, ENSMUSG00000072982, Lyrm7, Or2t43, Or11l3, Cfap144, Med9, Med9os, Pemt, Tom1l2, Drc3, Alkbh5, Mapk7, Tekt3, Dnah9, Gm12296, ENSMUSG00000085926, Ccdc42, Ccdc42os, Wrap53, Nlgn2, Bacc1,
Rnasek, Gm12712, Slc43a2, Ywhae, ENSMUSG00000084996, Pex12, Taf15, Chct1, Ppm1d, ENSMUSG00000069785, Tspoap1, Cox11, Stxbp4, Mycbpap, Mrpl10, Lrrc46, Gm20644, Odad4, Psmc3ip, Mpp2, Eftud2, Dnaaf19, Lrrc37a, Pitpnc1, Gm11716,
Amz2, ENSMUSG00000020624, 1700025D23Rik, Dnai2, Ube2o, Cbx8, Rptor, Mafg, Fasn, Csnk1d, Gm17541, 2810032G03Rik, Wdr35, Ttc32, ENSMUSG00000103287, Nbas, Lpin1, Grhl1, Gm47733, Cmpk2, 4933409F18Rik, Tpo, Prkar2b, ENSMUSG00000112569, Sypl1,
4933406C10Rik, Efcab10, Atxn7l1os2, 4930428E07Rik, Gm48522, Nubpl, Akap6, Gm46328, Aldoart2, Ttc6, Klhl28, Togaram1, Mdga2, Gm2912, Cdkl1, ENSMUSG00000020992, Arid4a, 3110056K07Rik, Sertad4b-ps, Zbtb25, Fntb, Churc1, Atp6v1d, Eif2s1, 9430078K24Rik,
Numb, Heatr4, Dnal1, Lin52, Acyp1, Zc2hc1c, Ift43, Tmed8, Samd15, Tshr, Cep128, Spata7, Ptpn21, Ttc8, 4930474N09Rik, Foxn3, Ddx24, Ak7, ENSMUSG00000112981, Gm22981, Gm25856, Mir882, Hsp90aa1, Mark3, 2810029C07Rik,
Trmt61a, Tedc1, ENSMUSG00000103185, Dync2i1, ENSMUSG00000092720, Net1, ENSMUSG00000053499, ENSMUSG00000114097, Gm36525, Gm47487, Mtr, Lyst, B230303A05Rik, Rala, ENSMUSG00000113528, 1700092E19Rik, Hdgfl1, 4921520N01Rik, Prl3c1, 1700018A04Rik, Gm48629, Fars2, Lyrm4, Pak1ip1, A730081D07Rik,
4930471G24Rik, ENSMUSG00000113982, 4930526F13Rik, Ddx41, ENSMUSG00000114633, Kif27, ENSMUSG00000114437, ENSMUSG00000114208, Gm34354, Gm48500, Aopep, Gm30709, Gm7065, Zfp459, Cfap90, Gm17108, Zfp72, Gm49762, Slf1, 2210408I21Rik, 3110006O06Rik, Gm34585, Gm22778, Gm50469, Polk,
Cert1, Gm35215, ENSMUSG00000042590, Ccno, ENSMUSG00000116554, Gzmk, Hmgcs1, ENSMUSG00000072723, Gm26661, Gm45521, ENSMUSG00000114532, Fhit, Cdhr18, D14Ertd670e, Dusp13b, Gm52992, E330034G19Rik, ENSMUSG00000114575, 4933413J09Rik, Gm7633, ENSMUSG00000115311, 1700024G13Rik, 4930503F20Rik, ENSMUSG00000114334, 1700109I08Rik,
Dydc1, Gm6401, Gm8094, 4930503E14Rik, Gm8212, Gm8229, Gm8232, BC061237, Gm8256, ENSMUSG00000088769, Gm41148, Gm35360, 4930447J18Rik, Rnase6, Gm17175, LOC118568150, Gm17078, Or4e2, Rnf17, Cpap, Mipep, Mipepos, 1700109G14Rik, Fam167a, 4930578I06Rik,
Gm48299, ENSMUSG00000114396, Sorbs3, Dmtn, 4930434J06Rik, Dnajc15, Lmo7, 4930505G20Rik, 1700024B18Rik, ENSMUSG00000089966, Capsl, Spef2, Npr3, Gm35496, Gm48919, ENSMUSG00000115607, Gm49233, Ropn1l, Gm49208, Gm41290, Rgs22, Spag1, Ywhaz, Grhl2, Gm16136,
Odf1, ENSMUSG00000060530, Enpp2, Derl1, Tbc1d31, Gm4774, ENSMUSG00000115752, Zfat, Fam135b, Slc45a4, Mapk15, Ift27, Gm49694, ENSMUSG00000084864, Pdxp, Dnal4, Cbx6, Npcd, Xpnpep3, St13, ENSMUSG00000091198, Polr3h, Septin3, Smdt1, Naga,
Rrp7a, Ttll1, Ribc2, Smc1b, Ttll8, Syce3, Rabl2, Spn-ps, Ccnt1, Spmip11, Cacnb3, Drc2, Arf3, Dip2b, Krt73, Gm24128, Map3k12, Smug1, Copz1, Gtsf2, Tfap4, 1700003L19Rik, ENSMUSG00000109857, Gm33155, ENSMUSG00000090808,
ENSMUSG00000084792, Ccdc74a, Senp2, Rtp1, Acap2, Gm49736, Zdhhc19, Gm22500, ENSMUSG00000067716, Rpl24, Gm28037, Zbtb11, ENSMUSG00000102101, Cmss1, Arl13b, ENSMUSG00000045178, Gm37709, Jam2, Krtap24-1, Epcip, Itsn1, Cryzl1, Ets2, B3galt5, B230307C23Rik,
ENSMUSG00000097874, 4930452A19Rik, Prkn, Pacrg, Agpat4, Fam120b, Gm5092, Tekt4, Wdr90, Fam234a, Mir3083, Taf11, Gm49801, H2-Eb1, ENSMUSG00000092415, Dxo, Whr1, Nelfe, Skic2, Msh5, Ddx39b, Ddr1, ENSMUSG00000086867, Trim39, Ppp1r11,
Or5v1b, 1700071M16Rik, 4930542M03Rik, Gm49805, Rsph9, Plin5, Gm49879, Rfx2, Gm49853, Gm33890, Fer, A930002H24Rik, Tmem232, Zbtb14, ENSMUSG00000117069, Ppm1b, Six3, Gm28528, Calm2, Foxn2, ENSMUSG00000105064, Zeb1, ENSMUSG00000063087, ENSMUSG00000103138, E430002N23Rik,
1700001G01Rik, 4921533I20Rik, Gm7758, Gm50049, Ino80c, Nme5, Gm50145, Spata24, Gm50318, Pcdhb1, Gm37446, Rnf14, Gm23205, Gm15336, ENSMUSG00000117792, Jakmip2, Gykl1, Snx24, 4933434P08Rik, Marchf3, Ccdc192, 1700066O22Rik, Mir7220, ENSMUSG00000102778, Gm50118,
Gm50164, ENSMUSG00000084948, ENSMUSG00000086824, Poli, ENSMUSG00000117984, Cfap53, Dym, Gm10532, Gm7447, ENSMUSG00000118373, Gm50413, Zfp407, ENSMUSG00000094440, Gm50404, Ccs, Ccdc87, Cnih2, Mus81, ENSMUSG00000117966, Znrd2, Gm50387, Catsperh, Gpr137, Bad, Otub1,
Spindoc, Saxo4, Prpf19, Ms4a20, Ms4a13, 4930526L06Rik, Vps13a, ENSMUSG00000046388, ENSMUSG00000118126, ENSMUSG00000076305, Gm50445, ENSMUSG00000096796, Gm50310, Pip5k1bos, Gm20407, Rfx3, Stambpl1, Kif20b, Tctn3, Entpd1, 4933411K16Rik, Pi4k2a, Mir3085, ENSMUSG00000117848, Btrc,
ENSMUSG00000114673, Actr1a, Arl3, Sfxn2, Sfr1, Cfap58, ENSMUSG00000089004, Add3, Shoc2, Bbip1, 4930449E18Rik, Eno4, ENSMUSG00000110210, ENSMUSG00000043623, Fam204a, Sfxn4, Rpp38, Meig1, ENSMUSG00000104284, Gm13175, Optn, ENSMUSG00000103542, Dnajc1, Armc3, Abi1,
Nsmf, ENSMUSG00000092845, Tubb4b, Cacfd1, Ak8, Spaca9, Ddx31, Gtf3c4, Cfap77, Setx, Odf2, Ntmt1, Abl1, Gm13427, LOC139307843, Ptges2, Ttc16, Ptrh1, Cfap157, Dennd1a, Csrnp3, Gm49462, ENSMUSG00000116244, Gm13614, Phospho2,
Cfap210, Hat1, ENSMUSG00000088066, Gm13746, ENSMUSG00000088302, 4930441J16Rik, Timm10, ENSMUSG00000085135, Or8z2-ps1, ENSMUSG00000082908, Agbl2, Kbtbd4, Ndufs3, ENSMUSG00000075036, Cd82, Iftap, Ccdc73, Dnajc24, ENSMUSG00000074981, Potefam1, Emc4, Tmco5a, Ccdc32, Golm2, Gm14019,
Cops2, Galk2, Mall, Nphp1, Stk35, Spef1, 1700026D11Rik, Shld1, Tasp1, Sel1l2, H13, Dnmt3c, Phf20, Gm14247, Ube2c, ENSMUSG00000086453, Ncoa5, Gm14291, Slc9a8, Mocs3, Dpm1, ENSMUSG00000093752, Gm14260, 4930529I22Rik, Rae1,
Cimip1, Lkaaear1, C030034L19Rik, Fabp9, Gm37389, Rpl22l1, ENSMUSG00000103827, Gm6558, Ccdc39, Gm38505, Gm6639, Ufm1, ENSMUSG00000105452, Erich6, Lekr1, Gm37901, Spmip2, Fbxw7, 1700036G14Rik, Lrrc71, Gpatch4, Mir92b, Cfap141, Tpm3, Rab13,
Rps27, Dennd4b, Riiad1, ENSMUSG00000105245, Spag17, Gm42868, Cd2, Trim33, Phtf1, Phtf1os, AI504432, Ampd2, Gm12500, Psma5, ENSMUSG00000085102, Wdr47, Gm43097, 4930432M17Rik, ENSMUSG00000057359, Mir760, ENSMUSG00000105057, Ndst3, 1700006A11Rik, 1700003H04Rik, Ndst4,
Gar1, Mir6380, Gm33758, ENSMUSG00000106424, Odf2l, Gm43408, Dnai3, Prkacb, ENSMUSG00000106023, Gm42710, Erich3, Gm20389, 4930423M02Rik, Ubxn2b, ENSMUSG00000086052, Cfap418, ENSMUSG00000106355, Ndufaf6, Tmem67, Triqk, Gm11837, Ccnc, Ndufaf4, Ankrd6, Gabrr2,
Cfap206, Aptx, B4galt1, Dcaf12, Fam219a, Dnai1, Dctn3, Vcp, Unc13b, Ccdc107, Rmrp, Zbtb5, 1700055D18Rik, Gm12408, Fsd1l, Pakap, Dnajc25, ENSMUSG00000092345, Zfp37, Prpf4, Cdc26, Whrn, Gm11482, Aldoart1, ENSMUSG00000084851,
Ift74, Ube2u, Pde4b, Mier1, Dnai4, Dab1, ENSMUSG00000085549, 4930407G08Rik, Kti12, Eps15, 4930522H14Rik, Tmem53, Armh1, Rnf220, Kdm4a, Gm50484, Foxo6, Rlf, Ndufs5, Akirin1, 1700021L23Rik, Gnl2, Dnali1, Tekt2, Zmym6,
Txlna, Kpna6, 1700003M07Rik, Fam76a, Hmgn2, Ubxn11, Pafah2, 1700029M20Rik, Mul1, Micos10, Cfap107, Agtrap, Pik3cd, Tnfrsf9, Ttll10, Akap9, Cfap69, Tex47, Tmem243, Grm3, Gm9758, Speer4e1, Speer4e2, Gm21149, Speer4d,
Speer4c1, Fam185a, Ccdc146, ENSMUSG00000106269, Tomm7, Hycc1, 1500035N22Rik, ENSMUSG00000092344, Gm21663, Speer4a1, Gm7361, Speer4b, Cimip2c, Cib4, Dpysl5, Ppm1g, Ift172, Nicol1, Zfyve28, Cfap99, Rgs12, Tada2b, Cfap184, Gm40293, Gm40292,
ENSMUSG00000106813, Gm36017, 4930405L22Rik, ENSMUSG00000029089, Tbc1d19, Klhl5, Wdr19, ENSMUSG00000106768, Gm43323, ENSMUSG00000107125, Gabrg1, ENSMUSG00000093400, Spata18, Gm38180, ENSMUSG00000106756, Pdcl2, 4930432L08Rik, Cep135, Gm42604, Gk2, ENSMUSG00000090146, ENSMUSG00000106586, ENSMUSG00000104684, Lrrc8b, ENSMUSG00000106554,
Gm42779, Tfip11, 2900026A02Rik, Usp30, 4930519G04Rik, Unc119b, Dynll1, ENSMUSG00000086368, Bicdl1, Ccdc60, ENSMUSG00000086945, Taok3, Rfc5, ENSMUSG00000086075, 1700081H04Rik, Cfap73, Fam216a, Gpn3, Ift81, Lrrc43, Ogfod2, ENSMUSG00000085433, Dnah10, ENSMUSG00000106082, 1700081B01Rik,
Stx2, Chchd2l2, Rabgef1, Ndufa12-ps, 4930563F08Rik, Rfc2, Tmem270, Bud23, Dnajc30, Rhbdd2, Orai2, Ift22, 4933404O12Rik, Plod3, Znhit1, Pdgfa, Dnaaf5, ENSMUSG00000086873, Gpr146, Brat1, ENSMUSG00000093344, Radil, Gm43397, ENSMUSG00000097287, ENSMUSG00000075569,
1700018F24Rik, Ubl3, ENSMUSG00000106899, Gm42557, N4bp2l2, Pds5b, Gm44048, Gm23013, Asz1, Ankrd7, Iqub, Mir592, Klhdc10, Cep41, ENSMUSG00000087356, ENSMUSG00000029837, Braf, ENSMUSG00000106827, Sofu1, Or2a55-ps1, Ccdc126, Gsdme, Ppp1r17, Kdm3a, 4933431G14Rik,
Gm15402, Dnah6, Jkampl, Pcgf1, Alms1, Snrpg, Cfap92, Ruvbl1, Gm26811, Chchd6, Shq1, Mtmr14, Ttll3, Tsen2, Efcab12, Hnrnpf, ENSMUSG00000042087, Wnt5b, Fbxl14, Rad52, ENSMUSG00000097831, Gm43922, Phc1, Pex5, Gpr162,
Akap3, Clec2m, Gm14329, Wbp11, Pyroxd1, ENSMUSG00000087204, Myadm, Rps9, Ttyh1, Leng8, D030047H15Rik, Nat14, Gm45069, Zscan18, ENSMUSG00000109594, Zfp446, Pnma8b, Dmwd, ENSMUSG00000089636, Fosb, Cd177, Coq8b, Sertad3, Hipk4, Dyrk1b,
Gmfg, Sirt2, Nfkbib, Ech1, Psmd8, Aplp1, Hspb6, Proser3, Mir9769, Psenen, U2af1l4, Gm49396, Cep89, Faap24, Zfp819, Aspdh, Josd2, Nr1h2, Med25, Fuz, Ap2a1, Saxo3, Cyth2, Gm45444, Otog,
Gm45737, Nav2, Nell1os, Klf13, Asb7, Lins1, Gm28746, ENSMUSG00000108778, 4930429H19Rik, Fanci, Ttll13, Wdr73, Gm32850, Gm45056, Efl1, Saxo2, Gm44723, Ccdc81, Ccdc89, 4930567K12Rik, Pcf11, Gm15416, Gm44633, Ints4, Rps3,
Snord15a, Pold3, Ppme1, C2cd3, Dnajb13, ENSMUSG00000109824, Trim34a, Apbb1, Akip1, Gm5599, Ccp110, Knop1, Iqck, Lyrm1, Dcun1d3, Abca14, ENSMUSG00000109578, E130201H02Rik, Gm45113, 4930571K23Rik, Katnip, Gtf3c1, Gm30928, Tufm, ENSMUSG00000108382,
Ino80e, Hirip3, Tmem219, Cdipt, Cdiptos, Prrt2, Rnf40, Cfap119, Rusf1, ENSMUSG00000088542, Ptdss2, Kcnq1ot1, Shank2, Pex11g, B930025P03Rik, Gm33175, Tubgcp3, 4931415C17Rik, Gm45408, ENSMUSG00000110356, Tpte, Gm16159, Kcnu1, ENSMUSG00000097262, ENSMUSG00000063932,
Gm45861, Saraf, ENSMUSG00000110178, Gm45349, Tnks, ENSMUSG00000054247, Tusc3, Fgf20, Micu3, Mir7666, Pcm1, Gm25309, ENSMUSG00000109759, ENSMUSG00000086190, ENSMUSG00000110480, Gm45554, Wdr17, Naf1, Pik3r2, ENSMUSG00000100691, Mast3, Fcho1, Ap1m1, Klf2, Calr3,
1700030K09Rik, Cherp, Gm7069, Tmem184c, 1700011L22Rik, Rfx1, C330011M18Rik, Get3, Fbxw9, A230103J11Rik, Gm45316, ENSMUSG00000062704, Gm19935, Crnde, Arl2bp, Ccdc102a, Gm45757, Katnb1, Cngb1, Spmip8, Cfap20, 4933406B17Rik, Prss54, Tppp3, Enkd1,
4933405L10Rik, Wwp2, Mir3108, ENSMUSG00000077549, Znrf1, Wwox, ENSMUSG00000110709, Dynlrb2, ENSMUSG00000110470, Cibar2, Fbxo31, Chmp1a, Spata33, Drc4, ENSMUSG00000094086, Msantd4, ENSMUSG00000111198, Cdc37, 1810064F22Rik, Matcap2, Bbs9, Gm47716, ENSMUSG00000066771, 4933422A05Rik, Usp2,
Cep164, Bud13, Ttc12, ENSMUSG00000110916, Gm39336, Gm25558, Gm47854, Gm33125, Gm47960, Dmxl2, Ireb2, 1700041C23Rik, Bbs4, ENSMUSG00000111033, Oaz2, Csnk1g1, Trip4, Mns1, Gm38215, Lca5, ENSMUSG00000101357, Dipk2a, Lrrc78, Copb2, ENSMUSG00000051074,
Gm1123, 4930519F24Rik, Gm29600, Gm38077, Aste1, Nek11, Alas1, Ip6k1, 4930535L15Rik, Gmppb, Gm47875, ENSMUSG00000111532, Fbxl2, Slc22a14, Gorasp1, Ttc21a, Gm49427, Ulk4, ENSMUSG00000110863, Gm35549, Lztfl1, Plp2, Gpkow, Slc35a2, Rpgr,
Efhc2, Actrt1, 4930515L19Rik, Ccdc160, Gm23258, Tm9sf5, ENSMUSG00000081896, Cdr1os, Gm53013, Samt3, Fam90a1b, Apoo, Igbp1, 5530601H04Rik, Pbdc1, 5330434G04Rik, Brwd3, 2810403D21Rik, H2ab3, Nap1l3, Gla, Hnrnph2, Bhlhb9, 5730412P04Rik, Gm14997,
Gm14998, Gm14992, Gm14996, Gm14995, Morf4l2, Dnaaf6, Nup62cl, Apex2, Samt2b, Gm15172, ENSMUSG00000082076, Sh3kbp1, Cdkl5, Gm7199, Rnf138rt1

Transcription factor: Rfx2 (regulatory factor X, 2 (influences HLA class II expression))
